GO term: DNA-templated viral transcription
Species: Mus musculus
Database: Gene Ontology annotations
Description: A transcription process that uses a viral DNA as a template.
Identifier: GO:0039695
Parent terms: is a viral transcription
Aspect: biological process
Evidence codes: ISO sequence orthology

Genes annotated directly (1):
- Dhx9 (DExH-box helicase 9): involved in, ISO
